GeneRIF Biological Term Annotations
Organism: Homo sapiens
Source: Harmonizome
Statements describing functions of genes distilled from biomedical publications

## skis
Genes: SKI, SPI1

## muc17
mucin 17, cell surface associated. Membrane mucins, such as MUC17, function in epithelial cells to provide cytoprotection, maintain luminal structure, provide signal transduction, and confer antiadhesive properties upon cancer cells that lose their apical/basal polarization.[supplied by OMIM, Apr 2004] (NCBI Entrez Gene Database, 140453)
Genes: CFTR, HIF1A, MUC17, PDZK1, SLC9A3

## mirna143
Genes: KRAS, MIR143, PTGS2

## smi
Genes: IL10, NCOA3, TGFB1

## drb1140101
Genes: HLA-A, HLA-DRB1

## cupin
Genes: ADI1, HIF1A

## marc1
mitochondrial amidoxime reducing component 1.  (NCBI Entrez Gene Database, 64757)
Genes: MTARC1, MTARC2

## cholangiolocellular
Genes: CDKN2A, EZH2

## nicd
Genes: EPAS1, HIF1A, MAML1, NOTCH1, RBPJ, SNAI1

## pta
Genes: CD82, DEAF1, FGFR3

## oligosaccharyltransferase
Genes: ASB11, NAT8, NAT8B, OSTC, STT3B

## sf1126
Genes: AKT1, BIRC5, CASP3, PARP1, PIK3CG

## thetatau
Genes: BID, YWHAQ

## malic
Genes: INS, ME1, ME2

## p2yreceptors
Genes: P2RY1, P2RY2, P2RY4

## t480
Genes: KCNA5, KCNAB1

## meks
Genes: BRAF, KSR2, MAPK3

## cramps
Genes: COL4A1, LEP, PGAM1

## pax5c20s
Genes: NOL4L, PAX5

## cordycepin
A 3'-deoxyribonucleoside that has formula C10H13N5O3. (Chemical Entities of Biological Interest Ontology, CHEBI_29014)
Genes: BRCA1, MMP1, MMP3, MMP9, NFKB1, PARP1

## elav
Genes: IGF1R, PRKCA

## aee788
Genes: EGFR, FGFR1

## hemosiderotic
Genes: OGA, TGFBR3

## mpg
N-methylpurine-DNA glycosylase.  (NCBI Entrez Gene Database, 4350)
Genes: MPG, UHRF1, UHRF2

## mir520g
Genes: MIR520G, SMAD7

## sw613s
Genes: BRCA1, CTBP1, KRT18

## msh
Genes: MC1R, POMC

## betaine
Genes: BHMT, IAPP, MTHFR, PEMT

## mrp7
Genes: ABCC1, ABCC10, HLA-E

## sw13
Genes: ADM, EDN1, FGFR1, FGFR3

